GO term: calcium-dependent protein serine/threonine phosphatase activity
Species: Bos taurus
Database: Gene Ontology annotations
Description: Catalysis of the reactions: protein serine phosphate + H2O = protein serine + phosphate; and protein threonine phosphate + H2O = protein threonine + phosphate. These reactions require the presence of calcium ions.
Identifier: GO:0004723
Synonyms: calcium-dependent protein serine/threonine phosphatase, intrinsic catalyst activity
Parent terms: is a protein serine/threonine phosphatase activity
Child terms with annotated genes: calmodulin-dependent protein phosphatase activity (4)
Aspect: molecular function
Evidence codes: IEA electronic annotation

Genes annotated directly (3):
- PPP3CB (protein phosphatase 3 catalytic subunit beta): enables, IEA
- PPP3CA (protein phosphatase 3 catalytic subunit alpha): enables, IEA
- PPP3CC (protein phosphatase 3 catalytic subunit gamma): enables, IEA

Further genes annotated to more specific terms (1):
PPM1F
